'de novo' XMP biosynthetic process
Sus scrofa, Gene Ontology annotations

The chemical reactions and pathways resulting in the formation of XMP, xanthosine monophosphate, from simpler precursors.

Identifier: GO:0097294
Synonyms: 'de novo' XMP anabolism; 'de novo' XMP biosynthesis; 'de novo' XMP formation; 'de novo' XMP synthesis
Parent terms: is a XMP biosynthetic process
Aspect: biological process
Evidence codes: IEA electronic annotation

Genes annotated directly: involved in, IEA (5):
ADSL, ATIC, GART, IMPDH1, PPAT
